GO term: phosphatidylinositol-4,5-bisphosphate binding
Species: Rattus norvegicus
Database: Gene Ontology annotations
Description: Binding to phosphatidylinositol-4,5-bisphosphate, a derivative of phosphatidylinositol in which the inositol ring is phosphorylated at the 4' and 5' positions.
Identifier: GO:0005546
Synonyms: 1-phosphatidyl-1D-myo-inositol 4,5-bisphosphate binding; phosphatidylinositol 4,5-bisphosphate binding; PtdIns(4,5)P2 binding
Parent terms: is a phosphatidylinositol phosphate binding; is a phosphatidylinositol bisphosphate binding
Aspect: molecular function
Evidence codes: IBA biological aspect of ancestor; IDA direct assay; IEA electronic annotation; IMP mutant phenotype; ISO sequence orthology; ISS sequence or structural similarity; NAS non-traceable author statement; TAS traceable author statement

Genes annotated directly (25):
- Adap2 (ArfGAP with dual PH domains 2): enables, IDA PMID:12018390
- Anxa2 (annexin A2): enables, IDA PMID:14734570; ISO
- Apba1 (amyloid beta precursor protein binding family A member 1): enables, IDA PMID:9395480
- Apba2 (amyloid beta precursor protein binding family A member 2): enables, NAS PMID:9395480
- Cadps (calcium dependent secretion activator): enables, TAS (part of positive regulation of exocytosis) PMID:24356451; IDA PMID:9525942
- Chmp3 (charged multivesicular body protein 3): enables, IMP PMID:12878588
- Exoc7 (exocyst complex component 7): enables, IEA
- Fcho2 (FCH and mu domain containing endocytic adaptor 2): enables, ISS; IEA; ISO
- Gramd2a (GRAM domain containing 2A): enables, IBA; IEA; ISO
- Hcn1 (hyperpolarization-activated cyclic nucleotide-gated potassium channel 1): enables, IDA PMID:22948144
- Jph2 (junctophilin 2): enables, ISS; IEA; ISO
- Kcnj1 (potassium inwardly-rectifying channel, subfamily J, member 1): enables, IDA PMID:9486652; ISO
- Kcnj2 (potassium inwardly-rectifying channel, subfamily J, member 2): enables, IDA PMID:9486652; IEA; ISO
- Kcnj3 (potassium inwardly-rectifying channel, subfamily J, member 3): enables, IDA PMID:9486652
- Mapkap1 (MAPK associated protein 1): enables, IBA; ISO
- Myo1b (myosin Ib): enables, IDA PMID:20610386
- Pard3 (par-3 family cell polarity regulator): enables, IDA PMID:18082612
- Pfn1 (profilin 1): enables, IDA PMID:16741017; ISO
- Picalm (phosphatidylinositol binding clathrin assembly protein): enables, IMP PMID:25898166; IBA
- Plcd1 (phospholipase C, delta 1): enables, IDA PMID:9804818; ISO
- Plekha4 (pleckstrin homology domain containing A4): enables, IBA; IEA; ISO
- Rph3a (rabphilin 3A): enables, IDA PMID:18945677
- Snx20 (sorting nexin 20): enables, ISS; IEA; ISO
- Syt1 (synaptotagmin 1): enables, IDA (has input calcium(2+); part of regulation of calcium ion-dependent exocytosis) PMID:12860971; IDA PMID:22447935
- Syt3 (synaptotagmin 3): enables, IDA (has input calcium(2+); part of regulation of calcium ion-dependent exocytosis) PMID:12860971

Genes annotated directly: enables, IBA (13):
- Flii (FLII, actin remodeling protein)
- Gsdma (gasdermin A)
- Capg (capping actin protein, gelsolin like)
- Scin (scinderin)
- Vill (villin-like)
- Gsdmdl1 (gasdermin D like 1)
- Snap91 (synaptosome associated protein 91)
- Gsdmc (gasdermin C)
- Avil (advillin)
- Fchsd2 (FCH and double SH3 domains 2)
- Fchsd1 (FCH and double SH3 domains 1)
- Gsn (gelsolin)
- Svil (supervillin)

Genes annotated directly: enables, ISO (27):
- Amer2 (APC membrane recruitment protein 2)
- Anxa8 (annexin A8)
- Asap1 (ArfGAP with SH3 domain, ankyrin repeat and PH domain 1)
- Commd1 (copper metabolism domain containing 1)
- Dab2 (DAB adaptor protein 2)
- Defb4 (defensin beta 4)
- Defb5 (defensin beta 5)
- Frmpd4 (FERM and PDZ domain containing 4)
- Gsdmd (gasdermin D)
- Krit1 (KRIT1, ankyrin repeat containing)
- Ldlrap1 (low density lipoprotein receptor adaptor protein 1)
- Obscn (obscurin, cytoskeletal calmodulin and titin-interacting RhoGEF)
- Pla2g4e (phospholipase A2, group IVE)
- Rab35 (RAB35, member RAS oncogene family)
- Rs1 (retinoschisin 1)
- Sdcbp (syndecan binding protein)
- Sestd1 (SEC14 and spectrin domain containing 1)
- Sh3pxd2a (SH3 and PX domains 2A)
- Syt10 (synaptotagmin 10)
- Syt9 (synaptotagmin 9)
- Sytl2 (synaptotagmin-like 2)
- Tirap (TIR domain containing adaptor protein)
- Trpm3 (transient receptor potential cation channel, subfamily M, member 3)
- Twf1 (twinfilin actin-binding protein 1)
- Twf2 (twinfilin actin-binding protein 2)
- Vil1 (villin 1)
- Washc2c (WASH complex subunit 2C)

Genes annotated directly: enables, IEA; ISO (17):
Actn2, Amer1, Cgas, Fzd7, Gsdme, Hip1r, Mtss2, Myo1g, Osbpl2, Pfn2, Plcb1, Plcz1, Rag2, Sdcbp2, Snx18, Syt5, Tulp1

Genes annotated directly: enables, ISS; ISO (8):
Ttpa, Alox15, Syt7, Phlda3, Dnm1, Mark1, Kcnq1, Dnm2

Shown not to apply (1):
- Hip1 (huntingtin interacting protein 1): enables, ISO
